iModulon: SouR iModulon
Species: Pseudomonas aeruginosa PAO1
Database: iModulonDB, dataset precise364
Regulator: SouR or DguR
Function: Sarcosine Catabolism
Category: Amino Acid and Nucleotide Biosynthesis
Overlap with the known regulon: precision 28%, recall 89%
Method: independent component analysis of an RNA expression compendium
Expression variance explained: 0.55%

Member genes:
- PA1646: chemotaxis transducer [Cell motility]
- glyA2 (PA2444): serine hydroxymethyltransferase [Amino acid transport and metabolism]
- PA2762: hypothetical protein [Function unknown]
- PA3236: glycine betaine-binding protein [Amino acid transport and metabolism]
- PA3467: major facilitator superfamily transporter [Amino acid transport and metabolism]
- PA4505: ABC transporter ATP-binding protein [Inorganic ion transport and metabolism]
- PA4506: peptide ABC transporter ATP-binding protein [Inorganic ion transport and metabolism]
- PA5082: ABC transporter [Amino acid transport and metabolism]
- PA5084: oxidoreductase [Amino acid transport and metabolism]
- PA5376: ABC transporter ATP-binding protein [Amino acid transport and metabolism]
- PA5377: ABC transporter permease [Intracellular trafficking, secretion, and vesicular transport]
- PA5378: hypothetical protein [Amino acid transport and metabolism]
- sdaB (PA5379): L-serine dehydratase [Amino acid transport and metabolism]
- PA5381: hypothetical protein
- PA5396: hypothetical protein [Amino acid transport and metabolism]
- PA5397: hypothetical protein [Function unknown]
- dgcA (PA5398): dimethylglycine catabolism protein DgcA [Energy production and conversion]
- dgcB (PA5399): dimethylglycine catabolism protein DgcB [Energy production and conversion]
- PA5400: electron transfer flavoprotein subunit alpha [Energy production and conversion]
- PA5401: hypothetical protein [Energy production and conversion]
- gbcA (PA5410): protein GbcA [Inorganic ion transport and metabolism]
- gbcB (PA5411): protein GbcB [Energy production and conversion]
- glyA1 (PA5415): serine hydroxymethyltransferase [Amino acid transport and metabolism]
- soxB (PA5416): sarcosine oxidase subunit beta [Amino acid transport and metabolism]
- soxD (PA5417): sarcosine oxidase subunit delta [Amino acid transport and metabolism]
- soxA (PA5418): sarcosine oxidase subunit alpha [Energy production and conversion]
- soxG (PA5419): sarcosine oxidase subunit gamma [Amino acid transport and metabolism]
- purU2 (PA5420): formyltetrahydrofolate deformylase [Nucleotide transport and metabolism]
- fdhA (PA5421): glutathione-independent formaldehyde dehydrogenase [Amino acid transport and metabolism]
